Brunet-Wagner neurodevelopmental syndrome
Caenorhabditis elegans, Alliance of Genome Resources disease annotations

An autosomal recessive intellectual developmental disorder characterized by infantile hypotonia and severely impaired development affecting both motor and cognitive skills that has material basis in homozygous or compound heterozygous mutation in the RBL2 gene on chromosome 16q12.

Identifier: DOID:0061126
Synonyms: BRUWAG
Parent terms: is a autosomal recessive intellectual developmental disorder; is a syndrome; is a Muscle Hypotonia
Evidence codes: IEA electronic annotation

Associated genes (1):
- lin-35 (Retinoblastoma-like protein homolog lin-35): implicated via orthology, IEA based on RBL2 (Hsa)
